# regulation of sphingolipid mediated signaling pathway

Organism: Rattus norvegicus
Source: Gene Ontology annotations
Aspect: biological process
Evidence codes: ISO sequence orthology

Any process that modulates the frequency, rate or extent of sphingolipid signaling.

Genes annotated directly (1):
- Plpp3 (phospholipid phosphatase 3): acts upstream of or within, ISO

Further genes annotated to more specific terms (2):
Klf14 Scarb1

Identifier: GO:1902068
Parent terms: is a regulation of signal transduction
Regulates: regulates sphingolipid mediated signaling pathway
Child terms with annotated genes: positive regulation of sphingolipid mediated signaling pathway (2)
